Organism: Homo sapiens
Source: Harmonizome dataset HMDB Metabolites of Enzymes
Set type: metabolite
Association: protein-metabolite associations by manual literature curation
Measurement: association by literature curation

Genes (34):
- APOA1 (apolipoprotein A1)
- APOA4 (apolipoprotein A4)
- APOA5 (apolipoprotein A5)
- APOB (apolipoprotein B)
- APOC3 (apolipoprotein C3)
- APOE (apolipoprotein E)
- CD36 (CD36 molecule (CD36 blood group))
- CEL (carboxyl ester lipase)
- CES1 (carboxylesterase 1)
- CETP (cholesteryl ester transfer protein)
- CPT1A (carnitine palmitoyltransferase 1A)
- CPT1B (carnitine palmitoyltransferase 1B)
- CPT2 (carnitine palmitoyltransferase 2)
- DGAT1 (diacylglycerol O-acyltransferase 1)
- DGAT2 (diacylglycerol O-acyltransferase 2)
- LIPA (lipase A, lysosomal acid type)
- LIPC (lipase C, hepatic type)
- LIPE (lipase E, hormone sensitive type)
- LIPF (lipase F, gastric type)
- LIPG (lipase G, endothelial type)
- LPL (lipoprotein lipase)
- MGLL (monoglyceride lipase)
- MOGAT1 (monoacylglycerol O-acyltransferase 1)
- MOGAT2 (monoacylglycerol O-acyltransferase 2)
- MOGAT3 (monoacylglycerol O-acyltransferase 3)
- MTTP (microsomal triglyceride transfer protein)
- P4HB (prolyl 4-hydroxylase subunit beta)
- PLB1 (phospholipase B1)
- PNLIP (pancreatic lipase)
- PNLIPRP1 (pancreatic lipase related protein 1)
- PNLIPRP2 (pancreatic lipase related protein 2 (gene/pseudogene))
- PNPLA3 (patatin like domain 3, 1-acylglycerol-3-phosphate O-acyltransferase)
- PNPLA4 (patatin like domain 4, phospholipase and triacylglycerol lipase)
- SLC27A1 (solute carrier family 27 member 1)

Gene set: TG(24:0/20:3n6/16:1(9Z))
Link: http://www.hmdb.ca/metabolites/HMDB47439
